Set: ascc3
Organism: Homo sapiens
Source: Harmonizome dataset GeneRIF Biological Term Annotations
Set type: biological term
Association: gene-biological term associations from literature-supported statements describing functions of genes
Measurement: association by literature curation
activating signal cointegrator 1 complex subunit 3. This gene encodes a protein that belongs to a family of helicases that are involved in the ATP-dependent unwinding of nucleic acid duplexes. The encoded protein is the largest subunit of the activating signal cointegrator 1 complex that is involved in DNA repair and resistance to alkylation damage. Alternate splicing results in multiple transcript variants. [provided by RefSeq, Sep 2013] (NCBI Entrez Gene Database, 10973)

Genes (2):
ALKBH3, ASCC3
